Structure: dopaminergic PAM neuron 5
Species: Drosophila melanogaster
Database: Alliance of Genome Resources curated wild-type expression
Description: A dopaminergic neuron of the PAM cluster that projects bilaterally to the posterior layer of the beta' lobe slice 2 (Aso et al., 2014; Li et al., 2020). Dendritic terminals are found in the crepine, the superior medial protocerebrum and, to a lesser extent, the superior intermediate protocerebrum (Aso et al., 2014). There are around 10 neurons of this type per hemisphere (Li et al., 2020).
Identifier: FBbt:00111017
Synonyms: PAM-05; PAM-beta'2p; PAM05
Parent terms: is a adult dopaminergic PAM neuron

Genes expressed here (2):
- Oamb (Octopamine receptor in mushroom bodies): (adult stage, in situ reporter) PMID:25262493; (adult stage, in situ reporter) PMID:25728694; 1 more
- ple (pale): (adult stage, in situ reporter) PMID:25535793; (adult stage, in situ reporter) PMID:25548178
